Organism: Homo sapiens
Source: Harmonizome dataset HMDB Metabolites of Enzymes
Set type: metabolite
Association: protein-metabolite associations by manual literature curation
Measurement: association by literature curation

Genes (64):
- ABCA7 (ATP binding cassette subfamily A member 7)
- ACER1 (alkaline ceramidase 1)
- ACER2 (alkaline ceramidase 2)
- ASAH1 (N-acylsphingosine amidohydrolase 1)
- ASAH2 (N-acylsphingosine amidohydrolase 2)
- ASAH2B (N-acylsphingosine amidohydrolase 2B)
- B3GALT5 (beta-1,3-galactosyltransferase 5)
- B3GNT5 (UDP-GlcNAc:betaGal beta-1,3-N-acetylglucosaminyltransferase 5)
- CD1A (CD1a molecule)
- CD1B (CD1b molecule)
- CD1C (CD1c molecule)
- CD1D (CD1d molecule)
- CD1E (CD1e molecule)
- CERK (ceramide kinase)
- CERS1 (ceramide synthase 1)
- CERS5 (ceramide synthase 5)
- CERT1 (ceramide transporter 1)
- CPTP (ceramide-1-phosphate transfer protein)
- ENPP7 (ectonucleotide pyrophosphatase/phosphodiesterase 7)
- GALC (galactosylceramidase)
- GBA1 (glucosylceramidase beta 1)
- GBA2 (glucosylceramidase beta 2)
- GBGT1 (globoside alpha-1,3-N-acetylgalactosaminyltransferase 1 (FORS blood group))
- GLTP (glycolipid transfer protein)
- GLTPD2 (glycolipid transfer protein domain containing 2)
- GM2A (ganglioside GM2 activator)
- GPAA1 (glycosylphosphatidylinositol anchor attachment 1)
- KLRB1 (killer cell lectin like receptor B1)
- LBP (lipopolysaccharide binding protein)
- NPC2 (NPC intracellular cholesterol transporter 2)
- NSMAF (neutral sphingomyelinase activation associated factor)
- PIGA (phosphatidylinositol glycan anchor biosynthesis class A)
- PIGB (phosphatidylinositol glycan anchor biosynthesis class B)
- PIGC (phosphatidylinositol glycan anchor biosynthesis class C)
- PIGF (phosphatidylinositol glycan anchor biosynthesis class F)
- PIGG (phosphatidylinositol glycan anchor biosynthesis class G (EMM blood group))
- PIGH (phosphatidylinositol glycan anchor biosynthesis class H)
- PIGK (phosphatidylinositol glycan anchor biosynthesis class K)
- PIGL (phosphatidylinositol glycan anchor biosynthesis class L)
- PIGM (phosphatidylinositol glycan anchor biosynthesis class M)
- PIGN (phosphatidylinositol glycan anchor biosynthesis class N)
- PIGO (phosphatidylinositol glycan anchor biosynthesis class O)
- PIGP (phosphatidylinositol glycan anchor biosynthesis class P)
- PIGQ (phosphatidylinositol glycan anchor biosynthesis class Q)
- PIGS (phosphatidylinositol glycan anchor biosynthesis class S)
- PIGT (phosphatidylinositol glycan anchor biosynthesis class T)
- PIGU (phosphatidylinositol glycan anchor biosynthesis class U)
- PIGV (phosphatidylinositol glycan anchor biosynthesis class V)
- PIGW (phosphatidylinositol glycan anchor biosynthesis class W)
- PIGX (phosphatidylinositol glycan anchor biosynthesis class X)
- PIGY (phosphatidylinositol glycan anchor biosynthesis class Y)
- PIGZ (phosphatidylinositol glycan anchor biosynthesis class Z (Gwada blood group))
- PLEKHA8 (pleckstrin homology domain containing A8)
- PLEKHA8P1 (pleckstrin homology domain containing A8 pseudogene 1)
- SGMS1 (sphingomyelin synthase 1)
- SGMS2 (sphingomyelin synthase 2)
- SGPL1 (sphingosine-1-phosphate lyase 1)
- SMPD1 (sphingomyelin phosphodiesterase 1)
- SMPD2 (sphingomyelin phosphodiesterase 2)
- SMPD3 (sphingomyelin phosphodiesterase 3)
- SMPD4 (sphingomyelin phosphodiesterase 4)
- SPHK1 (sphingosine kinase 1)
- UGCG (UDP-glucose ceramide glucosyltransferase)
- UGT8 (UDP glycosyltransferase 8)

Gene set: Cer(t18:0/16:0)
Link: http://www.hmdb.ca/metabolites/HMDB10697
